Transcription factor: DRAP1 (DR1 associated protein 1)
Species: Homo sapiens
Database: ChEA3 tissue library, brain
Content: genes co-expressed with the factor in samples of this tissue

Co-expressed genes (300):
ARHGDIA, PKM, GIPC1, RAB1B, EHBP1L1, CAPNS1, BSG, NIBAN2, ACTN4, NACC1, CTSD, CDC37, RAB5C, S100A16, TCIRG1, TICAM1, PFN1, MT2A, ITGA3, ZYX, IRAK1, LGALS1, BTBD2, FURIN, MBOAT7,
EIF5A, GAS2L1, CLPTM1, RPS6KA4, GRINA, CCDC85B, MAP2K2, PPP6R1, FBXW5, FOSL1, MLF2, SQSTM1, RP11-573D15.1, PFKP, EFHD2, FASTK, HCG4P7, NUCB1, S100A6, PRKCSH, CLUH, PLIN3, DPP7, CDC42EP1, GNAI2,
P4HB, FKBP8, PIEZO1, HPCAL1, SCAF1, PNPLA6, IGFBP6, DVL1, ALDOA, CERS2, PTPA, MAPK3, ZNF358, SLC4A2, MAF1, GNB2, OAZ1, TGFB1, TFE3, AP2M1, LIMK1, SDF4, TAGLN2, INF2, CENPB,
LMF2, ECE1, MAFK, SQOR, SEMA7A, NHERF2, CAPN1, G6PD, PKN1, ABHD8, MGAT4B, PPAN-P2RY11, LY6E, ADAM15, TMEM259, TLN1, EIF4G1, GRK2, COPE, PSMD3, HLA-C, ACADVL, PRKACA, TESK1, TUBB4B,
SMTN, USF2, ADRM1, ANAPC2, MT1E, PPDPF, FXYD5, CAVIN1, RAC2, SEC61A1, FOXL1, GPX1, ITPR3, GUK1, AP2A1, TPD52L2, CFL1, PXN, IRF2BP1, ARF1, NT5E, GSK3A, RHOC, BCL2L1, LRRC59,
AP1S1, UBE2M, RUSF1, RP11-295K3.1, RAB11B, AKT1, ADRA1B, GANAB, OGFR, ZBTB7B, USP5, SBNO2, ECM1, CRAT, CAPN2, TLE5, NAPA, ABHD17A, ARF5, TSSK5P, MYO1C, PRDX5, LASP1, CD151, HLA-A,
GPX4, CAVIN3, SHISA4, HGS, INTS1, CALR, OGDH, WDR1, MTCH1, LAMP1, NR1H2, RP11-274B21.4, GPAA1, ABHD12, GJD3, MGLL, NBL1, ASPH, RIC8A, CTSA, SSH3, GGT8P, MYOF, PLP2, SH3GLB2,
PTGES2, CD81, U2AF2, UBALD1, PLEC, PCSK1N, PGAM1, MXRA7, NOMO1, PSAP, ERF, NFE2L1, RNF167, STEAP3, RAVER1, GPR137, CLTB, GRN, SENP3, TEKTIP1, PNPLA2, ALDH1A3, PIN1, NOMO2, ENG,
ATP6V0C, PPP1R12C, PYGB, CTXN1, NFIC, TNFSF12, AKT1S1, FLOT1, YKT6, MAZ, SHC1, AP2S1, SPATA20, ATP6AP1, CTSZ, HTRA1, COPZ2, ANKRD52, EIF4H, GNA11, PIP5K1C, ABLIM3, KLF16, AC073621.2, FLII,
TMEM54, TNIP1, AGAP3, GPS1, ITGB3, CPNE7, PVR, KLC2, ARFGAP1, HDGF, HSPB1, XXBAC-BPG246D15.9, SH3GL1, TMBIM1, PITPNM1, PLEKHM2, MAP1LC3A, RAB11FIP5, EPHX1, RP11-216L13.21, GIT1, STUB1, LOXL2, SGTA, TBX2,
AC004231.7, ATXN2L, BHLHE40, NCLN, ARL6IP4, SCYL1, HOXD11, ATP6V0E2, ZNF865, TRIM47, MFSD12, BOP1, EHD2, ANXA6, TMEM250, ATP13A2, HMGA1, SURF4, EVI5L, CPTP, PACS1, EPN1, LTBP3, HLA-E, ZMIZ2,
CSPG4, CCDC106, ITGA5, KLHDC3, CHMP1A, TUBA4A, KIF1C, CIZ1, HK1, SBF1, TAP2, GET3, RTL8C, ABHD16B, PERM1, TAOK2, CD68, ACTN1, MVP, NDUFV1, TSC22D4, RP11-350J20.9, QSOX1, DNM2, RNF187
